Organism: Candida albicans SC5314
Source: Candida Genome Database phenotype annotations

Genes whose perturbation gives this phenotype (1):
- FDH1 (formate dehydrogenase (NAD+)): null, homozygous diploid, classical genetics PMID:40854125

Phenotype: resistance to chemicals: decreased (formate)
Parent terms: is a resistance to chemicals: decreased
